Gene set: PMC5958099-41598 2018 26093 MOESM2 ESM.xls-Down-regulated gene-List Of Genes Down-Regulated By DNAJC17 Knockdown
Species: Homo sapiens
Database: Enrichr library Rummagene signatures
Study: PMC5958099
Set type: gene sets mined from supplementary tables of open-access papers
Resource: https://rummagene.com/

Labelled down (304):
HPD, PTER, RBM43, RSL24D1, PFN4, TMEM268, S1PR5, EPRS1, KCNMB4, MDH1B, CIRBP, SH3KBP1, PTGFRN, IGBP1C, XPOT, GRAMD1C, SYCP2, NARS1, TCP11L2, SLC30A4, TUBE1, HDAC11, SLC44A5, PXK, C1QL1,
SLC1A4, HLCS, ASS1, TRIM45, ACSM3, ZMAT1, TMEM182, KLHDC9, SAP30, CHAC1, COL4A1, MATN3, LPAR2, ODAD2, TTC23L, HACD2, TNNC1, KIF3B, WDSUB1, DAPL1, SDR42E1, RDM1, TNFSF11, COXFA4L2, EPHA3,
PON2, SNTB1, SCIMP, APLF, ANKFN1, SMC1B, RAET1E, BCAT1, CYB5R2, MCCC2, CTSL, YPEL5, VEGFA, DNAJC17, XKRX, SLC43A1, EIF3D, SPOCK3, RBP1, PTGS1, IARS1, CTSV, GTPBP2, KCNS3, GCA,
RHBDD1, SLC2A12, SAMD4A, JHY, HDDC3, PBXIP1, DHFR2, LIAS, RUNDC3B, ULBP3, ERRFI1, CRMP1, S1PR2, PEX3, ARRDC4, ABCC6, PLCD1, SRPX2, LRATD2, COL4A2, BEX2, GAD1, SNX10, HSPB3, YARS1,
TARS1, MFGE8, RPL22L1, PTGFR, STEAP1B, HERPUD1, MKX, GRPEL2, PCK2, COMT, MB, PLCB4, ABCA1, PCED1B, RAET1L, MME, CD33, VAMP5, H1-0, TRIM2, ZFP90, YPEL2, TRIB3, SLC3A2, ZHX2,
KDM7A, CELF2, CPE, YIF1B, DZIP3, BLTP3A, EIF2S2, TNNT1, DNAH7, ADSS1, MAP2, SIGLEC6, TNFAIP1, YIF1A, LNX1, WARS1, SGPL1, ADM2, PSPH, ATP6V1E2, DDIT4, CLIC4, KRCC1, STEAP1, ASNS,
SDK1, AMIGO2, AVL9, ZNF274, GDAP1, REPS2, SLC7A11, ITGB6, CMYA5, G0S2, ELOVL2, SEL1L3, PJVK, PIGA, EIF4EBP1, FBXO21, HECW2, HLTF, MATN2, IDH1, DDIT3, CEBPG, MTLN, GALC, PTPRB,
ATF4, ACBD5, PKIG, SAMD15, DYNC2I1, DDR2, IL1A, DCLK1, GDF15, KCNT2, NTNG1, GCN1, ABCA8, MND1, TMSB15A, PCNT, DEPDC1B, SESN2, FIBIN, CTSS, PHGDH, FAM241A, SLC38A9, PRCD, SAT1,
FYN, SNTG1, ABLIM3, ECEL1, LONRF1, PSAT1, LAMB3, CNKSR1, ULBP2, TCN2, DOCK2, DUSP1, MAPK10, NUDT6, ALDH1L2, EPCAM, CXXC4, CCDC152, MAPK11, ICA1, STK38L, FAM107B, AARS1, MPP7, CRYAB,
ARL4C, PPM1E, MLXIPL, ANKRA2, PCSK1, RPS4X, ACOT4, CARF, NUPR1, SIDT1, VLDLR, S100A14, IGBP1, MTHFD2, DMBT1, ACSF2, SLC9A9, FAM221A, EHHADH, PDLIM3, RAD9B, RIMS4, SLC39A10, REEP2, CMKLR2,
PYCARD, GSAP, OSCP1, GDPD1, GRK4, CFAP54, TBX15, GCNT1, SYT7, UCHL1, TIMP4, MRPS33, INHBE, ZNF846, CCDC122, NIBAN1, MRAP2, STC2, BMF, ULBP1, SELENOP, MMP2, PPP1R36, DPM2, HAX1,
DHFR, PTPRU, ANGPT1, SEC14L4, CTH, SSPN, BEX1, PTCD2, JDP2, NALCN, DUSP19, SORCS2, SACK1A, CIB2, CARS1, RAET1G, AGT, SLC1A5, RNF41, LMCD1, FRRS1, ARMC2, CHRDL1, TXNIP, WDR31,
FIBCD1, SHMT2, HOXB9, GPT2
